Organism: Homo sapiens
Source: DisGeNET, curated associations
Class: Neoplastic Process

Associated genes (164):
- PTEN: score 0.50; CTD; 1 papers
- SCD: score 0.50; CTD; 2 papers
- CCND1 (cyclin D1): score 0.40; CTD; 4 papers
- BCL2: score 0.40; CTD; 1 papers
- BRCA1: score 0.40; CTD; 1 papers
- CDH1: score 0.40; CTD; 3 papers
- CDK4: score 0.40; CTD; 2 papers
- EGFR: score 0.40; CTD; 1 papers
- ESR1: score 0.40; CTD; 2 papers
- FHIT: score 0.40; CTD; 1 papers
- FN1: score 0.40; CTD; 1 papers
- GATA3: score 0.40; CTD; 1 papers
- HIF1A: score 0.40; CTD; 1 papers
- HRAS: score 0.40; CTD; 1 papers
- KRAS: score 0.40; CTD; 2 papers
- EPCAM: score 0.40; CTD; 1 papers
- MET: score 0.40; CTD; 1 papers
- MYC: score 0.40; CTD; 1 papers
- PGR: score 0.40; CTD; 1 papers
- ABCB1 (ATP binding cassette subfamily B member 1): score 0.40; CTD; 1 papers
- PTGS2: score 0.40; CTD; 1 papers
- STAT3: score 0.40; CTD; 1 papers
- TGFB1: score 0.40; CTD; 1 papers
- TP53: score 0.40; CTD; 2 papers
- VHL: score 0.40; CTD; 1 papers
- TP63: score 0.40; CTD; 1 papers
- ACTB: score 0.39; CTD; 1 papers
- GSTP1: score 0.39; CTD; 1 papers
- CSF2: score 0.37; CTD; 1 papers
- TYMP: score 0.37; CTD; 2 papers
- RB1: score 0.37; CTD; 1 papers
- TGFBR2: score 0.36; CTD; 1 papers
- TSHR: score 0.36; CTD; 1 papers
- PTGS1: score 0.35; CTD; 1 papers
- RBP1 (retinol binding protein 1): score 0.35; CTD; 1 papers
- SOX9: score 0.35; CTD; 1 papers
- EZR (ezrin): score 0.35; CTD; 1 papers
- ESR2: score 0.34; CTD; 1 papers
- KRT5: score 0.34; CTD; 1 papers
- ANXA1: score 0.33; CTD; 2 papers
- BCL2L1: score 0.33; CTD; 1 papers
- CDC42: score 0.33; CTD; 1 papers
- DNMT1: score 0.33; CTD; 1 papers
- STMN1: score 0.33; CTD; 1 papers
- LGALS7: score 0.33; CTD; 1 papers
- MT-CO1: score 0.33; CTD; 1 papers
- PKM: score 0.33; CTD; 1 papers
- PPARA: score 0.33; CTD; 1 papers
- TPM3: score 0.33; CTD; 2 papers
- ACTN4: score 0.32; CTD; 1 papers
- ALCAM: score 0.32; CTD; 1 papers
- AQP1: score 0.32; CTD; 1 papers
- ATP7B: score 0.32; CTD; 2 papers
- DES: score 0.32; CTD; 1 papers
- EEF1A1: score 0.32; CTD; 1 papers
- LPL: score 0.32; CTD; 1 papers
- MGP: score 0.32; CTD; 2 papers
- PEBP1: score 0.32; CTD; 1 papers
- PIK3R1: score 0.32; CTD; 1 papers
- TLR4 (toll like receptor 4): score 0.32; CTD; 1 papers
- RHOA: score 0.31; CTD; 1 papers
- BLM: score 0.31; GENOMICS_ENGLAND; 1 papers
- ENO1: score 0.31; CTD; 1 papers
- GGT1: score 0.31; CTD; 1 papers
- GSTT1: score 0.31; CTD; 1 papers
- IL6ST: score 0.31; CTD; 1 papers
- KITLG: score 0.31; CTD; 1 papers
- FURIN: score 0.31; CTD; 2 papers
- PLAUR: score 0.31; CTD; 1 papers
- PTBP1: score 0.31; CTD; 1 papers
- RASA1: score 0.31; CTD; 1 papers
- SGK1: score 0.31; CTD; 1 papers
- SNCG: score 0.31; CTD; 1 papers
- STAT5A (signal transducer and activator of transcription 5A): score 0.31; CTD; 3 papers
- TRPS1 (transcriptional repressor GATA binding 1): score 0.31; CTD; 1 papers
- YWHAZ: score 0.31; CTD; 1 papers
- CASK: score 0.31; CTD; 1 papers
- TP53I3: score 0.31; CTD; 1 papers
- SPINT2: score 0.31; CTD; 1 papers
- PLK2: score 0.31; CTD; 1 papers
- CORO1A: score 0.31; CTD; 1 papers
- ANGPTL4: score 0.31; CTD; 1 papers
- ACKR3: score 0.31; CTD; 1 papers
- ACTG1: score 0.30; CTD; 1 papers
- ADCY5: score 0.30; CTD; 1 papers
- ANXA4: score 0.30; CTD; 1 papers
- CAPZB: score 0.30; CTD; 1 papers
- KYAT1: score 0.30; CTD; 1 papers
- CCNH: score 0.30; CTD; 1 papers
- SCARB1: score 0.30; CTD; 1 papers
- CDS1: score 0.30; CTD; 1 papers
- CNN3: score 0.30; CTD; 1 papers
- COL5A1: score 0.30; CTD; 1 papers
- CSF3: score 0.30; CTD; 1 papers
- CSN2: score 0.30; CTD; 2 papers
- CSN3: score 0.30; CTD; 1 papers
- SLC25A10: score 0.30; CTD; 1 papers
- DBI: score 0.30; CTD; 1 papers
- DNMT3B: score 0.30; CTD; 1 papers
- DUSP6: score 0.30; CTD; 1 papers
- S1PR1: score 0.30; CTD; 1 papers
- EIF5A: score 0.30; CTD; 1 papers
- EPHX1: score 0.30; CTD; 1 papers
- FABP4: score 0.30; CTD; 1 papers
- ACSL1: score 0.30; CTD; 1 papers
- EFEMP1: score 0.30; CTD; 1 papers
- GATM: score 0.30; CTD; 1 papers
- GNAI2: score 0.30; CTD; 1 papers
- GSS: score 0.30; CTD; 1 papers
- HBA1: score 0.30; CTD; 1 papers
- HNRNPA1: score 0.30; CTD; 1 papers
- ID3: score 0.30; CTD; 1 papers
- ID4: score 0.30; CTD; 1 papers
- INSIG1: score 0.30; CTD; 1 papers
- MDH2: score 0.30; CTD; 1 papers
- MIF: score 0.30; CTD; 1 papers
- NDN: score 0.30; CTD; 1 papers
- OXT: score 0.30; CTD; 1 papers
- PDGFA: score 0.30; CTD; 2 papers
- PGAM1: score 0.30; CTD; 1 papers
- PHB1: score 0.30; CTD; 1 papers
- PRLR: score 0.30; CTD; 2 papers
- PSMA4: score 0.30; CTD; 1 papers
- PSME1: score 0.30; CTD; 1 papers
- PTN: score 0.30; CTD; 1 papers
- RAN: score 0.30; CTD; 2 papers
- RASGRF2: score 0.30; CTD; 1 papers
- RBP4: score 0.30; CTD; 1 papers
- RCN1: score 0.30; CTD; 1 papers
- RPL3 (ribosomal protein L3): score 0.30; CTD; 1 papers
- RPL6: score 0.30; CTD; 1 papers
- RPS14: score 0.30; CTD; 1 papers
- S100A6: score 0.30; CTD; 1 papers
- SELENOP: score 0.30; CTD; 2 papers
- SRSF2: score 0.30; CTD; 1 papers
- SLC12A2: score 0.30; CTD; 1 papers
- SNRPD3: score 0.30; CTD; 1 papers
- SOD2: score 0.30; CTD; 2 papers
- PRDX2: score 0.30; CTD; 1 papers
- TF: score 0.30; CTD; 2 papers
- THRSP: score 0.30; CTD; 1 papers
- TKT: score 0.30; CTD; 1 papers
- TLE4: score 0.30; CTD; 1 papers
- UBE2I: score 0.30; CTD; 1 papers
- UCP2: score 0.30; CTD; 1 papers
- XDH: score 0.30; CTD; 1 papers
- VAMP8 (vesicle associated membrane protein 8): score 0.30; CTD; 1 papers
- URI1: score 0.30; CTD; 1 papers
- LIN7A (lin-7 cell polarity scaffold A): score 0.30; CTD; 1 papers
- TSC22D1: score 0.30; CTD; 1 papers
- MPZL1: score 0.30; CTD; 1 papers
- GDA: score 0.30; CTD; 1 papers
- MRC2: score 0.30; CTD; 1 papers
- BASP1: score 0.30; CTD; 1 papers
- MERTK: score 0.30; CTD; 1 papers
- PADI4: score 0.30; CTD; 1 papers
- LY96: score 0.30; CTD; 1 papers
- NSMF: score 0.30; CTD; 1 papers
- G0S2: score 0.30; CTD; 1 papers
- LSR: score 0.30; CTD; 2 papers
- KRT71 (keratin 71): score 0.30; CTD; 1 papers
- TMEM37: score 0.30; CTD; 1 papers
- TUBB2B: score 0.30; CTD; 1 papers
- GLYCAM1: score 0.30; CTD; 1 papers

Disease: Carcinoma
UMLS: C0007097
